BL5721 (ZNF830)
Homo sapiens, Harmonizome dataset NURSA Protein Complexes

Set type: protein complex
Association: protein-protein complex associations by identification of protein in complex recovered using IP-MS
Measurement: protein complex by immuno-precipitation followed by mass spectrometry

Genes (105):
HSPA6, HNRNPH1, TUBB2A, HNRNPU, HNRNPK, FHL3, DDX17, XAB2, HDAC9, JMJD1C, CCP110, DCD, PAN2, UBC, CBR1, PACSIN2, DSG1, NLRP6, PAN3, HSPA2, MTDH, JUP, LARS1, HSPA8, PRPF8,
VIM, AGPAT4, XIAP, NHSL1-AS1, HRNR, SNRNP200, FADD, EEF1A1, CASP8AP2, CLTC, GSTM2, MATR3, PRPF19, RBBP7, ARHGEF12, TOP2A, HDAC2, RPL7, NPM1, HSPA1A, TPD52L2, STYXL2, JARID2, MAD1L1, MTREX,
TUBA3E, LMNA, GSTM3, ZNF830, DDB1, NUCLEOLIN, DSP, CAV1, UBAP2L, PCBP1, PPIE, CDC5L, CRNKL1, ACTB, NUMA1, EXOSC10, TSPAN14, TUBB6, UBQLN1, LYZ, KIF21A, CWC15, EEF1G, CDH8, TMEM115,
U2AF1, HSPA1B, RPLP2, ANXA2, ISY1, EFTUD2, AQR, SEPTIN9, HSP90AB1, FXR2, HSPA1L, HCFC2, TUBA1C, BCAS2, PPP6R2, HSPA5, TIMM13, RUVBL2, GSTP1, TUBB, TTN, TOM1, TMCO5A, EIF4A2, DHX15,
SPAG9, RARS1, ATP12A, TUBB4B, HSPB1
